Organism: Homo sapiens
Source: Orphanet rare diseases and associated genes

Associated genes (1):
- TACSTD2 (tumor associated calcium signal transducer 2): disease-causing germline mutation(s), PMID:20454699

Disease: Gelatinous drop-like corneal dystrophy
Gelatinous drop-like corneal dystrophy (GDCD) is a form of superficial corneal dystrophy characterized by multiple prominent milky-white gelatinous nodules beneath the corneal epithelium, and marked visual impairment.
Identifier: ORPHA:98957
Parent terms: is a Genetic superficial corneal dystrophy; is a Superficial corneal dystrophy
